Organism: Macaca mulatta
Source: Gene Ontology annotations
Aspect: cellular component
Evidence codes: IEA electronic annotation; ISS sequence or structural similarity

Genes annotated directly (1):
- SOD1 (superoxide dismutase 1): located in, IEA; ISS

Genes annotated directly: located in, IEA (11):
ABHD12 ABHD13 KIF5A KIF5B KIF5C KIFC2 LRRK2 STAU1 STAU2 UHMK1 ZC3H14

GO term: dendrite cytoplasm
All of the contents of a dendrite, excluding the surrounding plasma membrane.
Identifier: GO:0032839
Synonyms: dendritic cytoplasm
Parent terms: is a neuron projection cytoplasm; part of dendrite
